Parthanatos drivers, FerrDb: gene and evidence
Organism: Homo sapiens

PARP: PARP, activated by ischemic damage and/or oxidative stress, may play a critical role in post-ischemic liver injury by inducing programmed necrosis (parthanatos and necroptosis) [PARP promotes Parthanatos; deduced; PMID 34656890]
